Organism: Saccharomyces cerevisiae S288C
Source: Gene Ontology annotations
Aspect: molecular function
Evidence codes: IEA electronic annotation

Genes annotated directly (2):
- PET112 (glutamyl-tRNA(Gln) amidotransferase subunit PET112): enables, IEA
- AIM41 (Aim41p): enables, IEA

Further genes annotated to more specific terms (11):
ADE6, ASN1, ASN2, CPA1, CPA2, GTF1, GUA1, HER2, QNS1, SNZ2, URA2

GO term: carbon-nitrogen ligase activity, with glutamine as amido-N-donor
Catalysis of the transfer of the amide nitrogen of glutamine to a substrate. Usually composed of two subunits or domains, one that first hydrolyzes glutamine, and then transfers the resulting ammonia to the second subunit (or domain), where it acts as a source of nitrogen.
Identifier: GO:0016884
Parent terms: is a ligase activity, forming carbon-nitrogen bonds
Child terms with annotated genes: GMP synthase (glutamine-hydrolyzing) activity (2); NAD+ synthase (glutamine-hydrolyzing) activity (1); asparagine synthase (glutamine-hydrolyzing) activity (2); carbamoyl-phosphate synthase (glutamine-hydrolyzing) activity (3); phosphoribosylformylglycinamidine synthase activity (1); glutaminyl-tRNA synthase (glutamine-hydrolyzing) activity (3)
